Curated Gene Ontology annotations of one organism
Evidence codes: EXP inferred from experiment; IDA direct assay; TAS traceable author statement

blood coagulation (biological process, GO:0007596)
- Q9PSN7 (Snake venom metalloproteinase HT-1): involved in, TAS PMID:8514736

extracellular region (cellular component, GO:0005576)
- P84987 (C-type Lectin CRL): located in, EXP PMID:17251046

metallopeptidase activity (molecular function, GO:0008237)
- Q9PSN7: enables, IDA PMID:8514736

Organism: Crotalus ruber ruber
